Organism: Homo sapiens
Source: Enrichr library DGIdb Drug Targets 2024
Set type: protein targets of a drug or compound
Resource: https://dgidb.org/

Genes (29):
ADA ADGRL3 AKT1 AOC1 BDNF CACNG2 CES1 CRHR1 CYP1A2 CYP2C9 CYP2D6 CYP3A4 DDIT4 DRD3 EPHX1 FCHSD1 GRIK2 GRIK4 HTR1A HTR2A IFNG NEFM OPRM1 PLA2G1B PRL
RGS4 RPTOR SLC6A2 SLC6A4

Set: AMITRIPTYLINE
